Relations of Homo sapiens INSIG2 in MSigDB transcription factor motif sets, through Pathway Commons

INSIG2 has its expression controlled by ELK1; ETS1; GABPB1.